Organism: Homo sapiens
Source: Harmonizome dataset GeneRIF Biological Term Annotations
Set type: biological term
Association: gene-biological term associations from literature-supported statements describing functions of genes
Measurement: association by literature curation

Genes (10):
- VEGFA (vascular endothelial growth factor A)
- MSI1 (musashi RNA binding protein 1)
- BCL2L1 (BCL2 like 1)
- COL18A1 (collagen type XVIII alpha 1 chain)
- IL10 (interleukin 10)
- BID (BH3 interacting domain death agonist)
- FN1 (fibronectin 1)
- CDKN2A (cyclin dependent kinase inhibitor 2A)
- TRPM7 (transient receptor potential cation channel subfamily M member 7)
- MME (membrane metalloendopeptidase)

Gene list: potentiality
